Organism: Homo sapiens
Source: Enrichr library Elsevier Pathway Collection
Set type: genes taking part in a curated pathway
Resource: http://www.transgene.ru/disease-pathways/

Genes (23):
ATF1, BAX, CREB1, CTNNB1, GAST, GH1, GNAI1, GNAI3, GNAO1, HRAS, INS, NOS2, POU1F1, PRL, PTGS2, SP1, SST, SSTR1, SSTR2, SSTR3, TNF, TP53, VEGFA

Set: Somatostatin Receptors Signaling
